# Leukemia_Yeoh02_53genes

Organism: Homo sapiens
Source: GeneSigDB
Tissue: Leukemia
Study organism: Human
Platform: affy_HG-U95Av2
Source paper: PMID 12086872, Table12a1

Table 12a. Genes selected by CFS: BCR-ABL

Genes (48):
- BZW1 (basic leucine zipper and W2 domains 1)
- DR1 (down-regulator of transcription 1)
- LGMN (legumain)
- TPD52L2 (TPD52 like 2)
- PICALM (phosphatidylinositol binding clathrin assembly protein)
- CASP8 (caspase 8)
- WASF1 (WASP family member 1)
- JAK1 (Janus kinase 1)
- DGKD (diacylglycerol kinase delta)
- ACTN1 (actinin alpha 1)
- TRAM2 (translocation associated membrane protein 2)
- NPC1 (NPC intracellular cholesterol transporter 1)
- PAK1 (p21 (RAC1) activated kinase 1)
- CASP10 (caspase 10)
- GPAA1 (glycosylphosphatidylinositol anchor attachment 1)
- LSM6 (LSM6 homolog, U6 small nuclear RNA and mRNA degradation associated)
- ENG (endoglin)
- ATM (ATM serine/threonine kinase)
- LPCAT3 (lysophosphatidylcholine acyltransferase 3)
- ITGA4 (integrin subunit alpha 4)
- IDI1 (isopentenyl-diphosphate delta isomerase 1)
- SEPTIN11 (septin 11)
- TUBA4A (tubulin alpha 4a)
- CCND2 (cyclin D2)
- CLEC2B (C-type lectin domain family 2 member B)
- ADCY3 (adenylate cyclase 3)
- TNFRSF1B (TNF receptor superfamily member 1B)
- SCHIP1 (schwannomin interacting protein 1)
- FSCN1 (fascin actin-bundling protein 1)
- AKR1C3 (aldo-keto reductase family 1 member C3)
- STARD7 (StAR related lipid transfer domain containing 7)
- LAIR1 (leukocyte associated immunoglobulin like receptor 1)
- TRAF5 (TNF receptor associated factor 5)
- SOCS2 (suppressor of cytokine signaling 2)
- SHOC2 (SHOC2 leucine rich repeat scaffold protein)
- TNFSF4 (TNF superfamily member 4)
- BST2 (bone marrow stromal cell antigen 2)
- UTP3 (UTP3 small subunit processome component)
- DENND5A (DENN domain containing 5A)
- TAPBPL (TAP binding protein like)
- CTDSPL (CTD small phosphatase like)
- TSC22D4 (TSC22 domain family member 4)
- LCP2 (lymphocyte cytosolic protein 2)
- ABL1 (ABL proto-oncogene 1, non-receptor tyrosine kinase)
- TCF3 (transcription factor 3)
- CRADD (CARD and death domain containing adaptor protein)
- TLE5 (TLE family member 5, transcriptional modulator)
- MAP1LC3B (microtubule associated protein 1 light chain 3 beta)
